# cellular divalent inorganic cation homeostasis

Organism: Homo sapiens
Source: Harmonizome dataset GO Biological Process Annotations 2015
Set type: biological process

Any process involved in the maintenance of an internal steady state of divalent cations at the level of a cell. (Gene Ontology, GO_0072503)

Genes (281):
ABL1, ABL2, ADCYAP1, ADM, ADRA1A, AGTR1, ANK2, ANXA7, APOE, APP, ATP13A4, ATP1A2, ATP1B1, ATP2A1, ATP2A2, ATP2B2, ATP2B4, ATP2C1, ATP7B, AVP, AVPR1A, AVPR1B, BAK1, BAX, BCAP31,
BCL2, BDKRB1, BDKRB2, C1QTNF1, C3AR1, C5, C5AR1, CACNA1A, CACNA1C, CACNA1F, CACNB4, CALB1, CALB2, CALCA, CALCB, CALR, CAMK2D, CASR, CAV1, CAV3, CCKAR, CCKBR, CCL1, CCL11, CCL13,
CCL14, CCL15, CCL19, CCL2, CCL21, CCL23, CCL28, CCL3, CCL5, CCL7, CCL8, CCR1, CCR10, CCR2, CCR3, CCR4, CCR5, CCR6, CCR7, CCR8, CCR9, CD24, CD38, CD40, CD52,
CD55, CDH23, CHERP, CHRM2, CHRNA10, CHRNA9, CLN3, CNGB1, CRHR1, CSRP3, CUL5, CXCL12, CXCL13, CXCR2, CXCR3, CXCR4, CYSLTR1, DDIT3, DISC1, DLG4, DMPK, DRD1, DRD2, DRD3, DRD4,
DRD5, EDN1, EDN2, EDN3, EDNRA, EDNRB, ELANE, EPHX2, ERO1A, ESR1, F2, F2R, F2RL1, FGF2, FIS1, FKBP1A, FKBP1B, FXYD1, GALR1, GALR2, GCK, GCM2, GHRL, GIPR, GJA1,
GLP1R, GNA13, GNA15, GNAT2, GNB1, GNG3, GPER1, GPR12, GPR3, GPR6, GRIK2, GRIN1, GRINA, GRM1, GTF2I, HCRT, HERPUD1, HEXB, HRC, HRH3, HRH4, HTR2A, HTR2B, HTR2C, IBTK,
IL2, IMMT, INPP4B, ITGB1, ITPR1, ITPR3, JAK2, JPH1, JPH2, JPH3, JPH4, KCNA5, KCNK3, KEL, KNG1, LCK, LPAR1, LPAR2, LPAR3, LRP6, MCHR1, MCOLN1, MCU, MCUB, MCUR1,
MICU1, MICU2, MT1X, MT3, NMB, NMUR2, NOL3, NPFF, NPTN, NPY2R, OPRL1, OXT, OXTR, P2RX7, P2RY1, P2RY4, PDE6A, PDE6B, PDGFRA, PIK3CB, PIK3CG, PKD1, PKD2, PKHD1, PLA2G6,
PLCE1, PLCG2, PLN, PML, PRKACA, PRKCA, PRKCB, PRKCE, PROK2, PSEN1, PSEN2, PTGER3, PTH, PTH1R, PTK2B, PTPRC, PVALB, RAP1GDS1, RGN, RIC3, RMDN3, RXFP3, RYR1, RYR2, RYR3,
S1PR1, S1PR3, S1PR4, SAA1, SLC11A1, SLC24A2, SLC24A4, SLC25A27, SLC30A1, SLC30A5, SLC30A8, SLC35G1, SLC39A13, SLC39A14, SLC39A4, SLC39A6, SLC8A1, SLC8A3, SLC8B1, SMDT1, STC1, STC2, STIM2, STOML2, SV2A,
SYPL2, TAC1, TACR1, TBXA2R, TGFB1, TGM2, TMBIM6, TMEM165, TMEM64, TNNI3, TPCN2, TPT1, TRDN, TRPC1, TRPC4, TRPC5, TRPC6, TRPC7, TRPM1, TRPM7, TRPM8, TRPV4, TRPV5, UTS2, UTS2R,
VAPB, VDR, WFS1, XCL1, XCR1, XK

Link: http://amigo.geneontology.org/amigo/term/GO:0072503
